cerebral amyloid angiopathy
Homo sapiens, DISEASES (Jensen lab), knowledge channel; confidence from 1 to 5

An amyloidosis where amyloid protein progressively deposits in cerebral blood vessel walls with subsequent degenerative vascular changes that usually result in spontaneous cerebral hemorrhage, ischemic lesions and progressive dementia.

Identifier: DOID:9246
Synonyms: amyloid angiopathy; Amyloidosis - cerebral; cerebral amyloid angiopathies; congophilic angiopathies; Congophilic Angiopathy; Dutch hereditary cerebral amyloid angiopathy
Parent terms: is a cerebral arterial disease; is a inherited metabolic disorder; is a amyloidosis
Child terms with annotated genes: CST3-related cerebral amyloid angiopathy (13); APP-related cerebral amyloid angiopathy (5); ITM2B-related cerebral amyloid angiopathy 1 (12); ITM2B-related cerebral amyloid angiopathy 2 (13)

Genes annotated directly (3):
- APP (amyloid beta precursor protein): confidence 4, AmyCo | confidence 5, MedlinePlus
- CST3 (cystatin C): confidence 4, AmyCo | confidence 5, MedlinePlus
- ITM2B (integral membrane protein 2B): confidence 4, AmyCo | confidence 5, MedlinePlus

Genes annotated directly: confidence 4, AmyCo (10):
AGRN, APCS, APOE, CLU, GPC1, HSPG2, SDC1, SDC2, SDC3, SERPINA3
